Transcription factor: JUND (JunD proto-oncogene, AP-1 transcription factor subunit)
Species: Homo sapiens
Database: ChEA3 tissue library, retina
Content: genes co-expressed with the factor in samples of this tissue

Co-expressed genes (300):
UBALD1, ABHD12, ZNF865, MYPOP, LSM12, CLDN9, HCFC1R1, ATG9A, RNF126, FBRS, C19orf73, CCDC124, SAMD1, PPP1R9B, UBE2M, TNFAIP1, RTL8A, PIAS4, TMEM160, PRR14, OCEL1, MIF, RAB8A, MADCAM1, PIGZ,
MRTFA, NUDC, ZNF653, ZSWIM4, MIR1199, RABAC1, CCR10, TGFBR3L, SEPTIN1, DUSP23, C1QL1, RPS19BP1, CBX4, CHERP, EMC6, HABP4, MAP7D1, DUSP3, ZNF580, RAB11FIP5, RIPOR1, DDT, NR2F6, GATAD2A, CDR2L,
SP2, NFIC, CDC37, NCKIPSD, TLE5, KRT10, PACS1, PPP1R13L, TRIM8, DOHH, GUCD1, CAMTA2, FAM50A, DDA1, OCIAD2, MGRN1, DNAJB1, PANX2, TMEM248, TCEAL3, PRR12, GAS2L1, ATN1, LDOC1, DDAH1,
RTL8C, TMEM54, INAFM1, ATP6V0C, UPF1, STUB1, PXN, AC107982.4, DUSP14, SELENOO, CAPZB, KXD1, TRIR, SMIM29, CHMP4B, PRKCA, PLBD2, CCDC92, ZNF787, OXLD1, SCAND1, SLC41A1, ANKRD34A, ZNF444, FBXO46,
C17orf100, PACSIN2, CSK, RAB22A, TRAPPC1, NDEL1, UBALD2, PGM5P4, AJM1, KLF16, LRRC8A, TMEM203, AHDC1, COMTD1, FGF22, FURIN, BORCS6, PFKP, PMM1, ZNF771, OAZ1, MED15, PDAP1, IER2, ABTB1,
CBARP, IFI27L2, NPDC1, FTH1, ARID5A, TCEA2, MRPL41, HPRT1, POM121, ZNF358, TPRG1L, MNT, CDC34, BID, ARHGAP23, HNRNPUL1, MESP1, PRMT2IP, OPTN, CCN1, SIRPA, AMH, KCTD13, GORASP2, ABHD8,
TMEM11, YPEL3, MBOAT7, TESK1, AP3D1, BRD4, CCDC107, UCN, RASD2, HSPB2, MZT2B, MPP1, HEG1, PNPLA2, ETV2, ARHGAP35, DBNDD1, BLVRA, RPS15, WIZ, BAG3, AHNAK2, NAT14, RUSC2, SIPA1L3,
CHP1, ABHD16B, CCDC85B, POLD4, PLCD3, LIN7B, PDXK, LHPP, TMEM265, DAPK3, UBE2L3, CDK11B, ARL8B, C1orf122, SDHAF1, NICOL1, LGALS2, OXTR, U2AF1, DUSP8, TMEM259, SERINC3, RPL23AP1, PCSK1N, ATP5F1D,
LSM1, NIPAL3, RP11-494K3.2, MANBAL, CDK2AP2, CABLES2, CTIF, RBM42, KRT80, ZBTB7A, UBAP1, YBX3, AC234582.1, SELPLG, PDLIM1, SELENOS, CTD-2583A14.10, GPS2, FBXO32, CNP, GDE1, MLF2, COX10, GREP1, SPATC1L,
MAP2K7, C19orf81, GATA6, MYH9, COPS9, CHMP3, WDR1, MIEN1, ACTN4, IER5L, HCST, CDC73, CNTNAP1, EPDR1, MRPL34, TMEM217, GP1BB, JPH2, SETD1B, F8A1, PPDPF, DCXR, CLTA, KIFC2, YTHDF1,
FBXL15, PDE4A, DEDD2, SETD1A, AP2A1, NDUFAF8, TUBA4A, KRT86, POM121C, MAPKAP1, ZSWIM9, TUSC2, STRA13, ATP5IF1, SPEG, ATP11A, CARD19, R3HDM4, UQCR11, KLC2, CCDC85A, IDS, LENG1, CAMK2N2, DMWD,
SMS, CRIM1, AKAP17A, SMTN, ZNF467, LUZP1, AURKAIP1, ANTKMT, C8orf58, RNF26, MAP2K1, LRP1, RNF208, NKX3-1, TGFB2, TBC1D22A, GALNT2, EGLN1P1, CISD3, ROMO1, INSYN2B, ZMAT3, HCFC1, TMEM127, ZNF703
